GO term: positive regulation of cell maturation
Species: Macaca mulatta
Database: Gene Ontology annotations
Description: Any process that activates or increases the frequency, rate or extent of cell maturation.
Identifier: GO:1903431
Synonyms: up regulation of cell maturation; up-regulation of cell maturation; upregulation of cell maturation
Parent terms: is a positive regulation of cell development; is a regulation of cell maturation
Regulates: positively regulates cell maturation
Child terms with annotated genes: positive regulation of neuron maturation (1); positive regulation of oocyte maturation (2); positive regulation of sperm capacitation (2)
Aspect: biological process
Evidence codes: IEA electronic annotation

Genes annotated directly (1):
- CLEC7A (C-type lectin domain containing 7A): involved in, IEA

Further genes annotated to more specific terms (5):
- TMPRSS12 (transmembrane serine protease 12)
- BNC1 (basonuclin zinc finger protein 1)
- SIRT2 (sirtuin 2)
- MAP3K13 (mitogen-activated protein kinase kinase kinase 13)
- ADAM7 (ADAM metallopeptidase domain 7)
